ZNF764 (zinc finger protein 764)
Homo sapiens, ChEA3 tissue library, circulatory

Content: genes co-expressed with the factor in samples of this tissue

Co-expressed genes (300):
APOBEC3F MTHFSD ZNF414 BLOC1S3 HTR1D ASB16 NUDT17 ZC3H11B RPL9P18 RP11-643G16.4 AARSD1 COG7 ZSCAN22 ZNF786 CLDN11 AZU1 CNTD1 RP11-628J14.1 ATP8A2 SOX12 DUSP7 RIOX1 AC005086.2 DMWD AC093698.1
RPL7P41 PEDS1 FAM74A4 RNF122 RP11-362F19.2 FGF8 FAM110D RHOXF2B RNF223 TMEM200C RP11-791G16.2 DFFB CTD-2583A14.11 RND2 PSPN TEDDM1 ZNF747 CYP4F3 SIAH3 FIS1 MYADML KCNH6 CYP3A43 NLRP8 FABP5P3
SEZ6 HNRNPCP1 ADAM5 NBR2 GTF2IRD2P1 RUNDC3A TBX6 TMEM38A AFMID OLAH FTLP10 PNPLA1 PPT2-EGFL8 GDF11 HOXA3 AARS1P1 ABC12-47043100G14.2 ABHD17AP7 AC003958.6 AC004062.2 AC004866.1 AC005040.3 AC005042.1 AC005176.1 AC005176.3
AC005178.1 AC005626.3 AC005741.2 AC005777.3 AC005794.1 AC006070.12 AC006133.7 AC006328.1 AC006328.9 AC006335.10 AC006390.4 AC006499.9 AC007115.3 AC007322.1 AC007322.3 AC007322.5 AC007742.3 AC007967.2 AC007967.4 AC008622.1 AC008641.1 AC008984.7 AC009161.1 LINC03052 AC009237.6
AC009477.7 AC009480.4 AC009491.1 AC009892.2 AC009947.5 AC009969.1 AC010086.5 AC010141.1 AC010141.6 AC010141.8 AC010154.2 AC010518.2 AC010518.3 AC011233.2 AC011380.1 AC012005.2 AC012075.1 AC012363.1 AC013410.2 AC013442.1 AC015818.6 AC016734.1 AC018696.4 AC018880.1 AC018902.1
AC019185.3 AC022210.1 AC023274.4 AC023274.6 AC024082.3 AC026449.1 AC027124.2 AC027124.3 AC053503.2 AC055866.1 AC062016.3 AC063956.1 AC063956.2 AC068287.1 AC069499.1 AC073130.2 AC073464.6 AC078974.2 AC087499.8 AC087651.1 AC090955.5 AC091069.1 AC091304.1 AC092170.1 AC092601.1
AC092628.3 AC097463.2 AC097499.2 AC098784.1 AC103563.3 AC103563.6 AC104581.1 AC105009.1 AC106901.1 AC112719.1 AC114755.2 AC126407.1 AC127391.3 AC133104.2 AC136616.3 AC137675.1 AC138623.1 AC171558.2 ADAM20P3 AF196972.10 AF228730.5 AF238380.8 AGPAT5P1 AL031601.4 AL049872.1
AL135842.1 AL138751.1 AL158839.1 AL162426.1 AL356135.1 AL591704.7 AL645922.1 AP000244.11 AP000350.8 AP000567.27 AP000648.3 AP000705.6 AP000859.4 AP001506.1 AP001888.1 AP006294.2 AP1B1P2 APOOP3 ARAFP1 ARAFP2 ARAFP3 ARL2BPP7 ARL2BPP8 ARL5AP1 ATP5MC1P8
ATP6V0E1P4 B3GNT2P1 BCRP9 BNIP3P31 BOD1P2 BOLA3P1 BPY2DP BRD9P1 BRK1P2 BRWD1P1 BRWD1P2 BTBD7P2 BTG4P1 BUB1P1 C1QL1P1 CDRT15P5 C2orf69P4 CALML5 CDY12P CDY13P CDY14P CDY15P CDY17P CDY19P CDY1B
CDY23P CDY2B CDY5P CDY8P CDY9P CEND1P1 CFTRP3 CH17-132F21.4 CH17-184J24.2 CH17-184J24.3 CH17-184J24.4 CH17-184J24.5 CH17-212P11.6 CH17-212P11.8 CH17-220P3.1 CH17-220P3.2 CH17-220P3.3 CH17-223I5.1 CH17-223I5.10 CH17-223I5.7 CH17-333M13.2 CH17-60O17.6 CHEK2P3 CHEK2P4 CLUHP2
COX6CP8 CR753845.1 CR759815.1 CR847794.1 CRIP1P1 CRYGEP CRYGGP CST11 CST9LP2 CSTP1 CT45A8 CT45A9 CT476828.1 CT476828.10 CT476828.11 CT476828.12 CT476828.13 CT476828.14 CT476828.15 CT476828.16 CT476828.17 CT476828.18 CT476828.19 CT476828.2 CT476828.22
CT476828.23 CT476828.24 CT476828.25 CT476828.3 CT476828.4 CT476828.6 CT476828.7 CT476828.8 CT476828.9 CT47A1 CT47A10 CT47A2 CT47A3 CT47A4 CT47A5 CT47A6 CT47A7 CT47A8 CT47A9 CTA-21C21.1 CTA-415G2.2 CTB-47B8.4 CTB-60E11.12 CTB-83J4.3 CTC-233O10.1
